# glucose metabolic process

Organism: Candida albicans SC5314
Source: Gene Ontology annotations
Aspect: biological process
Evidence codes: IBA biological aspect of ancestor; IEA electronic annotation; IMP mutant phenotype

The chemical reactions and pathways involving glucose, the aldohexose gluco-hexose. D-glucose is dextrorotatory and is sometimes known as dextrose; it is an important source of energy for living organisms and is found free as well as combined in homo- and hetero-oligosaccharides and polysaccharides.

Genes annotated directly (3):
- RGT1 (Rgt1p): acts upstream of or within, IMP PMID:17605131
- TDH3 (glyceraldehyde-3-phosphate dehydrogenase (phosphorylating)): acts upstream of or within, IEA
- ZWF1 (glucose-6-phosphate dehydrogenase): acts upstream of or within, IEA | involved in, IBA

Genes annotated directly: involved in, IBA (4):
- GLK1 (glucokinase)
- GLK4 (Glk4p)
- HXK1 (hexokinase 1)
- HXK2 (hexokinase 2)

Further genes annotated to more specific terms (13):
- PGK1 (phosphoglycerate kinase)
- PFK2 (6-phosphofructokinase subunit beta)
- FBA1 (fructose-bisphosphate aldolase)
- PFK1 (6-phosphofructokinase subunit alpha)
- PYC2 (pyruvate carboxylase 2)
- ENO1 (phosphopyruvate hydratase)
- GPM1 (phosphoglycerate mutase)
- CDC19 (pyruvate kinase)
- FBP1 (fructose 1,6-bisphosphate 1-phosphatase)
- TPI1 (triose-phosphate isomerase)
- PCK1 (phosphoenolpyruvate carboxykinase)
- GPM2 (Gpm2p)
- PGI1 (glucose-6-phosphate isomerase)

Identifier: GO:0006006
Synonyms: cellular glucose metabolic process; glucose metabolism
Parent terms: is a hexose metabolic process
Child terms with annotated genes: glucose catabolic process (6); gluconeogenesis (8)
